RAB9A
Homo sapiens, Enrichr library BioPlex 2017

Set type: proteins that physically interact with the named protein or belong to its complex
Resource: http://bioplex.hms.harvard.edu/

Genes (12):
CHM, CHML, GDI1, GDI2, NT5E, RAB2B, RABGGTA, RABGGTB, RCVRN, RUSF1, SPHK2, VPS13C
